Disease: X-linked dystonia-parkinsonism
Species: Saccharomyces cerevisiae S288C
Database: Alliance of Genome Resources disease annotations
Description: A focal dystonia that is characterized by parkinsonism that is frequently accompanied by focal dystonia and progresses to generalized dystonia that has material basis in X-linked recessive inheritance of SVA retrotransposon insertion in the intron of the TATA-box binding protein associated factor 1 gene (TAF1) on chromosome Xq13.1.
Identifier: DOID:0090057
Synonyms: DYT3; Lubag; Lubag Syndrome; Torsion Dystonia-Parkinsonism, Filipino Type; XDP; X-Linked Dystonia-Parkinsonism Syndrome
Parent terms: is a focal dystonia; is a X-linked recessive disease
Evidence codes: IEA electronic annotation

Associated genes (1):
- TAF1 (histone acetyltransferase): implicated via orthology, IEA based on TAF1 (Hsa)
